Phenotype: ovarian follicle
Species: Danio rerio
Database: ZFIN single-gene phenotypes, by affected structure or process
Description: Oocyte development of zebrafish has been divided into five stages based on morphological criteria and on physiological and biochemical events. Stage I follicles (less than 140 microns) are primary growth stage, stage II follicles (140-340 microns) are cortical alveolus stage, stage III (340-690 microns) are vitellogenesis, stage IV (690-730 microns) are oocyte maturation, and stage V follicles are matured egg.
Identifier: ZFA:0001110
Synonyms: egg follicle
Parent terms: is a anatomical entity; is a multi-tissue structure; part of ovary
Child terms with annotated genes: oocyte (49); zona radiata (1); granulosa cell layer (1); ovarian follicle stage I (22); ovarian follicle stage IV (26); ovarian follicle stage II (15); ovarian follicle stage III (24); postovulatory follicle (2); micropylar cell (2)
Aspect: zebrafish anatomy

Genes whose perturbation gives this phenotype (12):
- esr1 (estrogen receptor 1): (absence due to degeneration) esr1<zf2164/zf2164> ZDB-PUB-181016-10; (vitellogenesis decreased occurrence) esr1<zf2164/zf2164> ZDB-PUB-181016-10
- star (steroidogenic acute regulatory protein): (decreased amount) star<ihb350/ihb350> ZDB-PUB-190724-5; (increased amount) star<ihb350/ihb350> ZDB-PUB-190724-5
- nobox (NOBOX oogenesis homeobox): (decreased size) nobox<umo36/umo36> (AB) ZDB-PUB-220215-12; (absence of anatomical entity) nobox<umo36/umo36> (AB) ZDB-PUB-220215-12; (decreased amount) nobox<umo36/umo36> (AB) ZDB-PUB-220215-12
- bmp15 (bone morphogenetic protein 15): (maturity) WT + MO1-bmp15 ZDB-PUB-070806-18
- ambra1a (autophagy and beclin 1 regulator 1a): (degenerate) ambra1a<ia35/ia35> ZDB-PUB-230429-46
- amh (anti-Mullerian hormone): (decreased amount) amh<b1375/b1375> (AB) ZDB-PUB-190811-4
- ar (androgen receptor): (atretic) ar<ihb1226/ihb1226> (AB) ZDB-PUB-180601-5; (degenerate) ar<ihb1226/ihb1226> (AB) ZDB-PUB-180601-5; (degenerate) ar<ihb1225/ihb1225> (AB) ZDB-PUB-180601-5; 1 more
- lhb (luteinizing hormone subunit beta): (increased amount) lhb<ihb348/ihb348> ZDB-PUB-190724-5; (decreased amount) lhb<ihb348/ihb348> ZDB-PUB-190724-5; (opaque) lhb<ihb348/ihb348> ZDB-PUB-190724-5; 1 more
- sinhcaf (SIN3-HDAC complex associated factor): (increased amount) sinhcaf<ihb655/ihb655> (AB) ZDB-PUB-220510-20
- lhx4 (LIM homeobox 4): (decreased size) lhx4<tlv12/tlv12> ZDB-PUB-240713-24
- inha (inhibin subunit alpha): (granulosa cell hypertrophic) inha<umo19/umo19> (AB) ZDB-PUB-201015-9; (oocyte morphology) inha<umo19/umo19> (AB) ZDB-PUB-201015-9; (granulosa cell layer hypertrophic) inha<umo19/umo19> (AB) ZDB-PUB-201015-9
- egfra (epidermal growth factor receptor a (erythroblastic leukemia viral (v-erb-b) oncogene homolog, avian)): (increased amount) egfra<umo21/umo21> (AB) ZDB-PUB-220204-3; (somatic cell increased amount) egfra<umo21/umo21> (AB) ZDB-PUB-220204-3; (degenerate) egfra<umo21/umo21> (AB) ZDB-PUB-220204-3

Further genes annotated to more specific terms (56):
- adamts9 (ADAM metallopeptidase with thrombospondin type 1 motif, 9)
- ahr2 (aryl hydrocarbon receptor 2)
- bmpr1bb (bone morphogenetic protein receptor type 1Bb)
- bmpr2b (bone morphogenetic protein receptor type 2b)
- buc (bucky ball)
- cox7a2l (cytochrome c oxidase subunit 7A2 like)
- cyp11c1 (cytochrome P450, family 11, subfamily C, polypeptide 1)
- cyp19a1a (cytochrome P450 family 19 subfamily A member 1a)
- dchs1b (dachsous cadherin-related 1b)
- ddx5 (DEAD-box helicase 5)
- dio2 (iodothyronine deiodinase 2)
- dmrt1 (doublesex and mab-3 related transcription factor 1)
- dnd1 (DND microRNA-mediated repression inhibitor 1)
- epg5 (ectopic P-granules 5 autophagy tethering factor)
- figla (folliculogenesis specific bHLH transcription factor)
- foxl2a (forkhead box L2a)
- foxl2b (forkhead box L2b)
- foxp3a (forkhead box P3a)
- fshb (follicle stimulating hormone subunit beta)
- fshr (follicle stimulating hormone receptor)
- gdf9 (growth differentiation factor 9)
- gnav1 (guanine nucleotide binding protein (G protein) alpha v1)
- gnrh2 (gonadotropin releasing hormone 2)
- gper1 (G protein-coupled estrogen receptor 1)
- grip2a (glutamate receptor interacting protein 2a)
- gsdf (gonadal somatic cell derived factor)
- hbs1l (HBS1 like translational GTPase)
- hwa (huluwa)
- lepr (leptin receptor)
- lhcgr (luteinizing hormone/choriogonadotropin receptor)
- lrif1 (ligand dependent nuclear receptor interacting factor 1)
- macf1a (microtubule actin crosslinking factor 1a)
- mettl3 (methyltransferase like 3)
- nanos3 (nanos homolog 3)
- nedd8 (NEDD8 ubiquitin like modifier)
- npm2a (nucleophosmin/nucleoplasmin, 2a)
- npm2b (nucleophosmin/nucleoplasmin, 2b)
- paqr5a (progestin and adipoQ receptor family member Va)
- paqr7a (progestin and adipoQ receptor family member VII, a)
- pax2a (paired box 2a)
- pex2 (peroxisomal biogenesis factor 2)
- pgr (progesterone receptor)
- pgrmc1 (progesterone receptor membrane component 1)
- pgrmc2 (progesterone receptor membrane component 2)
- polg (polymerase (DNA directed), gamma)
- slc39a11 (solute carrier family 39, member 11)
- smchd1 (structural maintenance of chromosomes flexible hinge domain containing 1)
- sox3 (SRY-box transcription factor 3)
- sphk2 (sphingosine kinase 2)
- tdrd12 (tudor domain containing 12)
- tdrd6a (tudor domain containing 6a)
- vtg3 (vitellogenin 3, phosvitinless)
- wwtr1 (WW domain containing transcription regulator 1)
- ybx1 (Y box binding protein 1)
- zar1 (zygote arrest 1)
- zfyve26 (zinc finger, FYVE domain containing 26)
